Compound: 10-METHOXYLRUTAECARPINE
Species: Homo sapiens
Database: DGIdb

Targets (9):
- NPC1 (NPC intracellular cholesterol transporter 1): DTC
- NFKB2 (nuclear factor kappa B subunit 2): DTC
- SMN2 (survival of motor neuron 2, centromeric): DTC
- RAB9A (RAB9A, member RAS oncogene family): DTC
- STAT1 (signal transducer and activator of transcription 1): DTC
- SMN1 (survival of motor neuron 1, telomeric): DTC
- ESR1 (estrogen receptor 1): DTC
- RELA (RELA proto-oncogene, NF-kB subunit): DTC
- NFKB1 (nuclear factor kappa B subunit 1): DTC
